# uterine sarcoma cell

Organism: Homo sapiens
Source: Harmonizome dataset TISSUES Text-mining Tissue Protein Expression Evidence Scores
Set type: tissue
Association: protein-tissue associations from automated text-mining of biomedical literature
Measurement: association by text-mining

A rare type of uterine cancer that forms in muscle or other tissues of the uterus. It usually occurs after menopause. The two main types are leiomyosarcoma (cancer that begins in smooth muscle cells) and endometrial stromal sarcoma (cancer that begins in connective tissue cells). (BRENDA Tissue and Enzyme Source Ontology, BTO_0003596)

Genes (68):
RAB6C, ABCB1, HHAT, C19orf48P, FOXP1, BCL10, MYOCD, CASP3, DCK, TES, GRN, HDAC9, HDAC2, AKT1, MTOR, MAPK9, SRF, CCND2, ABCC2, TYMP, CASP8, MSH2, FN1, TAT, CCNB1,
LOX, TERT, NGFR, ANXA5, NGF, SQSTM1, PGR, THRSP, TP53, MET, RB1, BBC3, WDR20, HGF, MCRIP2, CDKN2A, SSTR5, SKP2, KCNA5, CEACAM1, SRSF1, SST, CDK2, TNS1, GHSR,
ESR1, CDK6, IRS2, RRAS2, NR3C1, MB, CCND1, GRB2, PRL, MAPK3, IRS1, ENG, PARP1, RPSA, PTEN, BIRC5, CDK4, SSTR4
